microRNA set: MEX3D
Species: Homo sapiens
Database: miEAA, NPInter mature

microRNAs (2):
hsa-miR-744-3p, hsa-miR-323a-3p
